# potassium channel activity

Organism: Drosophila melanogaster
Source: Gene Ontology annotations
Aspect: molecular function
Evidence codes: IBA biological aspect of ancestor; IDA direct assay; IEA electronic annotation; IMP mutant phenotype; ISS sequence or structural similarity

Enables the energy-independent facilitated diffusion of a potassium ion through a transmembrane aqueous pore or channel.

Genes annotated directly (8):
- Task7 (TWIK-related acid-sensitive K[+] channel 7): enables, IDA PMID:17074048; IEA
- KCNQ (KCNQ potassium channel): enables, IEA
- CG4239 (uncharacterized protein): enables, IEA; ISS; IBA
- Task6 (TWIK-related acid-sensitive K[+] channel 6): enables, IDA PMID:17074048; IEA
- sand (sandman): enables, IMP PMID:40381822; IEA; ISS
- Ork1 (Open rectifier K[+] channel 1): enables, IEA
- CG42340 (uncharacterized protein): enables, IEA
- CG33061 (uncharacterized protein): enables, IEA; ISS; IBA

Genes annotated directly: enables, IEA; ISS (6):
- CG10864 (uncharacterized protein)
- CG1688 (uncharacterized protein)
- CG34396 (uncharacterized protein)
- CG42594 (uncharacterized protein)
- CG43155 (uncharacterized protein)
- galene (galene)

Further genes annotated to more specific terms (25):
CG11155 clumsy eag Ekar Elk GluRIA GluRIIB GluRIIC GluRIID Grik Hk Ih Irk1 Irk2 Irk3 KaiR1D sei Sh Shab Shal Shaw Shawl SK slo SLO2

Identifier: GO:0005267
Parent terms: is a monoatomic cation channel activity; is a potassium ion transmembrane transporter activity
Child terms with annotated genes: intracellular sodium-activated potassium channel activity (1); voltage-gated potassium channel activity (26); calcium-activated potassium channel activity (3); kainate selective glutamate receptor activity (9); potassium ion leak channel activity (11)
